microRNA set: translation release factor complex (GO:0018444)
Species: Homo sapiens
Database: miEAA, GO Annotations indirect mature

microRNAs (66):
- hsa-miR-7977
- hsa-miR-17-5p
- hsa-miR-423-3p
- hsa-miR-6884-5p
- hsa-miR-6513-3p
- hsa-miR-34b-5p
- hsa-miR-211-5p
- hsa-miR-1306-5p
- hsa-miR-4736
- hsa-miR-3686
- hsa-miR-6808-5p
- hsa-miR-205-5p
- hsa-miR-20b-5p
- hsa-miR-4649-3p
- hsa-miR-1297
- hsa-miR-552-5p
- hsa-miR-873-5p
- hsa-miR-125b-5p
- hsa-miR-4287
- hsa-miR-93-5p
- hsa-miR-8055
- hsa-miR-20a-5p
- hsa-miR-2682-5p
- hsa-miR-5088-3p
- hsa-miR-204-5p
- hsa-miR-1298-5p
- hsa-miR-4685-3p
- hsa-miR-3159
- hsa-miR-449c-5p
- hsa-miR-769-5p
- hsa-miR-1827
- hsa-miR-6801-5p
- hsa-miR-302c-5p
- hsa-miR-26a-5p
- hsa-miR-3672
- hsa-miR-383-3p
- hsa-miR-4275
- hsa-miR-26b-5p
- hsa-miR-302f
- hsa-miR-6864-3p
- hsa-miR-6753-3p
- hsa-miR-576-3p
- hsa-miR-183-5p
- hsa-miR-519d-3p
- hsa-miR-485-5p
- hsa-miR-6893-5p
- hsa-miR-940
- hsa-miR-128-3p
- hsa-miR-7107-3p
- hsa-miR-653-5p
- hsa-miR-3614-5p
- hsa-miR-361-5p
- hsa-miR-205-3p
- hsa-miR-4465
- hsa-miR-374c-3p
- hsa-let-7b-5p
- hsa-miR-218-5p
- hsa-miR-106b-5p
- hsa-miR-6832-3p
- hsa-miR-494-3p
- hsa-miR-1910-3p
- hsa-miR-5197-5p
- hsa-miR-7160-5p
- hsa-miR-6500-3p
- hsa-miR-6511a-5p
- hsa-miR-4786-5p
